Drug targets in DrugBank (Homo sapiens), drug, status and target genes

Bromocriptine (approved, withdrawn): HTR2C, DRD2, HTR7, HTR1B, ADRA1D, HTR2A, DRD4, ADRA2C, DRD5, ADRA1B, HTR1D, ADRA2B, ADRA1A, ADRA2A, DRD3, HTR1A, HTR2B, DRD1
Cabergoline (approved): HTR2C, DRD2, HTR7, HTR1B, ADRA1D, HTR2A, DRD4, ADRA2C, DRD5, ADRA1B, HTR1D, ADRA2B, ADRB1, ADRB2, ADRA1A, ADRA2A, DRD3, HTR1A, HTR2B, DRD1
Captodiame (experimental): HTR2C, DRD3, SIGMAR1
Chlorpromazine (approved): HTR2C, DRD2, HTR7, HRH4, HTR2A, DRD4, CALM1, DRD5, CHRM3, ADRA1B, CHRM1, HTR6, ADRA1A, ADRA2A, DRD3, HTR1A, KCNH2, DRD1, SMPD1, ORM1, HRH1
Cyamemazine (experimental): HTR2C, HTR1A, HTR7, HTR2A
Cyproheptadine (approved): HTR2C, HTR2B, HTR7, HRH2, HTR2A, CHRM2, CHRM3, CHRM1, HRH1
Dapoxetine (status not stated): HTR2C, HTR1A, HTR1B
Deramciclane (status not stated): HTR2C, HTR2A
Desipramine (approved): HTR2C, DRD2, HTR2A, CHRM2, SLC6A4, CHRM3, CHRM1, CHRM4, CHRM5, ADRB1, ADRB2, SLC6A2, ADRA1A, ADRA2A, HTR1A, SMPD1, HRH1
Dexfenfluramine (approved, illicit, withdrawn): HTR2C, SLC6A4
Dihydroergotamine (approved): HTR2C, DRD2, HTR1B, ADRB3, HTR1F, HTR2A, DRD4, HTR1E, HTR1D, ADRA1A, HTR4, ADRA2A, DRD3, HTR1A, HTR2B
Dotarizine (status not stated): HTR2C, HTR1A, HTR2A, CACNA1A
Doxepin (approved): HTR2C, HRH2, HRH4, ADRA1D, HTR2A, CHRM2, SLC6A4, CHRM3, ADRA1B, CHRM1, CHRM4, HTR6, CHRM5, SLC6A2, ADRA1A, HTR1A, HTR2B, KCNH2, HRH1
Eltoprazine (status not stated): HTR2C, HTR1A, HTR1B
Eplivanserin (status not stated): HTR2C, HTR2A
Ergotamine (approved): HTR2C, DRD2, HTR1B, HTR1F, ADRA1D, HTR2A, ADRA2C, ADRA1B, HTR1D, ADRA1A, ADRA2A, HTR1A, HTR2B, DRD1
Fenfluramine (approved, illicit, withdrawn): HTR2C, HTR2B, HTR1A, HTR2A, SLC6A4, HTR1D, SIGMAR1
Fluphenazine (approved): HTR2C, DRD2, HTR1B, HTR2A, DRD1, CALM1, AR
Haloperidol (approved): HTR2C, MCHR1, DRD2, HTR7, HTR2A, ADRA2C, CHRM3, SLC18A2, ADRA2B, HTR6, ADRA1A, ADRA2A, DRD3, HTR1A, GRIN2B, DRD1, SIGMAR1, HRH1
Iloperidone (approved): HTR2C, DRD2, HTR7, HTR2A, DRD4, ADRA2C, DRD5, ADRA2B, HTR6, ADRB1, ADRB2, ADRA1A, ADRA2A, DRD3, HTR1A, DRD1, HRH1
Imipramine (approved): HTR2C, DRD2, HTR7, ADRA1D, HTR2A, CHRM2, SLC6A4, CHRM3, ADRA1B, CHRM1, CHRM4, HTR6, CHRM5, SLC6A2, ADRA1A, SLC6A3, HTR1A, KCNH2, KCND2, KCND3, DRD1, KCNH1, ORM2, HRH1
Lisuride (approved): HTR2C, DRD2, HTR7, HTR1B, HTR2A, DRD4, ADRA2C, DRD5, HTR1D, ADRA2B, ADRA2A, DRD3, HTR1A, HTR2B, DRD1
Lorcaserin (approved, withdrawn): HTR2C
MK-212 (status not stated): HTR2C
Maprotiline (approved): HTR2C, DRD2, HTR7, HTR2A, CHRM2, CHRM3, CHRM1, CHRM4, CHRM5, SLC6A2, ADRA1A, ADRA2A, HRH1
Metergoline (approved): HTR2C, HTR2B, HTR1B, HTR1F, HTR2A, HTR1E, HTR1D, HTR5A, SCN2A
Methotrimeprazine (approved): HTR2C, DRD2, ADRA1D, HTR2A, DRD4, CHRM2, ADRA2C, DRD5, CHRM3, ADRA1B, CHRM1, ADRA2B, CHRM4, CHRM5, ADRA1A, ADRA2A, DRD3, DRD1, HRH1
Methysergide (approved): HTR2C, HTR2B, HTR1A, HTR7, HTR1B, HTR1F, HTR2A, HTR1E
Mianserin (approved): HTR2C, DRD2, HTR7, HRH4, HTR1F, HTR2A, ADRA2C, SLC6A4, ADRA2B, HTR6, SLC6A2, ADRA1A, ADRA2A, SLC6A3, DRD3, HTR1A, HTR2B, DRD1, OPRK1, HRH1
Minaprine (approved): HTR2C, HTR2B, DRD2, MAOA, HTR2A, DRD1, SLC6A4, CHRM1, ACHE
Nortriptyline (approved): HTR2C, DRD2, ADRA1D, HTR2A, SLC6A4, ADRA1B, CHRM1, ADRB1, SLC6A2, ADRA1A, ADRA2A, HTR1A, PGRMC1, HRH1
Olanzapine (approved): HTR2C, DRD2, HTR2A, DRD4, CHRM2, DRD5, CHRM3, ADRA1B, CHRM1, CHRM4, HTR6, GABRA1, HTR3A, ADRB1, ADRA1A, DRD3, HTR1A, DRD1, HRH1
Paliperidone (approved): HTR2C, DRD2, HTR7, HTR2A, DRD4, ADRA2C, ADRA1B, HTR1D, ADRA2B, ADRA1A, ADRA2A, DRD3, HTR1A, DRD1, HRH1
Pergolide (approved, withdrawn): HTR2C, DRD2, HTR1B, ADRA1D, HTR2A, DRD4, DRD5, ADRA1B, HTR1D, ADRA1A, ADRA2A, DRD3, HTR1A, HTR2B, DRD1
Pimavanserin (approved): HTR2C, HTR2A, SIGMAR1
Pizotifen (approved): HTR2C, HTR1B, ADRA1D, HTR2A, CHRM2, ADRA2C, CHRM3, ADRA1B, CHRM1, ADRA2B, ADRA1A, ADRA2A, HTR1A, HTR2B, HRH1
Puerarin (status not stated): HTR2C
Quetiapine (approved): HTR2C, DRD2, HTR7, HTR1B, HTR2A, DRD4, CHRM2, ADRA2C, DRD5, CHRM3, HTR1E, CHRM1, HTR1D, ADRA2B, CHRM4, HTR6, CHRM5, HTR3A, ADRA1A, ADRA2A, DRD3, HTR1A, DRD1, HRH1
Ritanserin (status not stated): HTR2C, HTR2B, CACNA1B, HTR2A
Sarpogrelate (status not stated): HTR2C, HTR2A
